GO term: microprocessor complex
Species: Xenopus laevis
Database: Gene Ontology annotations
Description: A protein complex that binds to heme and to pri-miRNAs, and is required for the formation of a pre-microRNA (pre-miRNA), the initial step of microRNA (miRNA) biogenesis. The complex is composed of the double-stranded-RNA-specific RNase Drosha (also called RNASEN) and the RNA-binding protein DGCR8 (heme-free or heme-bound forms). Within the complex, DGCR8 function as a molecular anchor necessary for the recognition of pri-miRNA at dsRNA-ssRNA junction and directs RNASEN/Drosha to cleave the 3' and 5' strands of a stem-loop to release hairpin-shaped pre-miRNAs.
Identifier: GO:0070877
Parent terms: is a nuclear protein-containing complex; is a ribonuclease III complex
Aspect: cellular component
Evidence codes: IEA electronic annotation

Genes annotated directly (1):
- dgcr8.L (DGCR8 microprocessor complex subunit L homeolog): part of, IEA
